Mammary_gland_cell_line
Homo sapiens, Enrichr library Jensen TISSUES

Set type: genes or proteins expressed in a tissue or cell type
Resource: http://tissues.jensenlab.org/

Genes (45):
IGF1R, STAT3, KLK5, SRC, CCND1, ERBB2, CDK2, BCAR4, PARP1, CASP8, PGR, EGF, HSP90AA1, PIP, MMP9, TGFB1, IGF1, MTRNR2L5, ESR2, AKT1, TP53, EGFR, KLK10, CDKN1A, ANXA5,
CDK4, BCL2L1, MYC, CDH1, ERBB4, MAPK3, EIF3A, BRCA1, GRB7, CTNNB1, AR, CD44, SNAI1, IGFBP3, CASP3, MAP2K7, ERBB3, MMP2, PTEN, MUC1
